# enzyme-directed rRNA pseudouridine synthesis

Organism: Schizosaccharomyces pombe
Source: Gene Ontology annotations
Aspect: biological process
Evidence codes: IBA biological aspect of ancestor; IEA electronic annotation; ISO sequence orthology

The intramolecular conversion of uridine to pseudouridine during ribosome biogenesis where the enzyme specifies the site that becomes pseudouridylated without using a guide RNA.

Genes annotated directly (3):
- tsr3 (SSU-rRNA maturation protein Tsr3): involved in, IBA; IEA
- pus7 (pseudouridine synthase): involved in, ISO
- pus9 (tRNA pseudouridylate synthase): involved in, IBA

Identifier: GO:0000455
Parent terms: is a rRNA pseudouridine synthesis
